Organism: Danio rerio
Source: Alliance of Genome Resources disease annotations
Evidence codes: IEA electronic annotation

Associated genes (1):
- atp2b2 (ATPase plasma membrane Ca2+ transporting 2): implicated via orthology, IEA based on ATP2B2 (Hsa)

Disease: autosomal dominant nonsyndromic deafness 82
An autosomal dominant nonsyndromic deafness characterized by onset of rapidly progressive bilateral sensorineural hearing loss usually early in the first decade that has material basis in heterozygous mutation in the ATP2B2 gene on chromosome 3p25.1.
Identifier: DOID:0070603
Synonyms: ATP2B2-RELATED PROGRESSIVE HEARING IMPAIRMENT; autosomal dominant deafness 82; DFNA82; HEARING LOSS, AUTOSOMAL DOMINANT 82
Parent terms: is a autosomal dominant nonsyndromic deafness
